Hemoglobin increased
Homo sapiens, DisGeNET, all sources

UMLS: C0549448
Class: Finding

Score 0.1 to 0.3 (7):
- EPAS1 (endothelial PAS domain protein 1)
- EPO (erythropoietin)
- GATA1 (GATA binding protein 1)
- JAK2 (Janus kinase 2)
- VHL (von Hippel-Lindau tumor suppressor)
- SH2B3 (SH2B adaptor protein 3)
- EGLN1 (egl-9 family hypoxia inducible factor 1)
